GO Biological Process 2018
Organism: Drosophila melanogaster
Source: FlyEnrichr
Each entry lists genes annotated to a Gene Ontology biological process.

amn, Lgr4, rk, Lgr1, Lgr3 (activation of adenylate cyclase activity (GO:0007190))
spen, app, chas, jbug, ft (establishment of body hair or bristle planar orientation (GO:0048104))
caup, mirr, hop, ft, ara, ds (equator specification (GO:0045317))
ci, dsh, arm, slp1, wg, hh (heart formation (GO:0060914))
sev, wts, sav, hpo, ato, ro, melt, hh (R8 cell fate specification (GO:0045464))
mav, dpp, myo, Actbeta, babo, scw, gbb, daw (positive regulation of pathway-restricted SMAD protein phosphorylation (GO:0010862))
sel, bai, glo, ea, gd, wek, snk (maternal specification of dorsal/ventral axis, oocyte, germ-line encoded (GO:0007311))
amn, poe, bdl, Nf1, eag, htl, ine, dup (glial cell growth (GO:0042065))
Sema2a, Sema1a, Sema2b, Sema1b, tap, Sema5c, btl, bif (negative regulation of axon extension (GO:0030517))
botv, ttv, cbt, srw, hth, lab (positive regulation of decapentaplegic signaling pathway (GO:0090098))
botv, ttv, sgl, sfl, Hs2st (heparan sulfate proteoglycan biosynthetic process, polysaccharide chain biosynthetic process (GO:0015014))
btd, kn, oc, Antp, en, hth, ems, hh (anterior head segmentation (GO:0035288))
wbl, dpp, tld, sog, cic (maternal specification of dorsal/ventral axis, oocyte, soma encoded (GO:0007313))
l(2)gl, cno, tio, dsh, tsh (epidermis morphogenesis (GO:0048730))
Grip75, cort, polo, fzy, Grip128, mud (female meiosis II (GO:0007147))
cpb, ssh, ena, Src64B, Abl, HSPC300 (regulation of actin filament length (GO:0030832))
srp, crb, ush, yrt, peb, tup (amnioserosa maintenance (GO:0046665))
crq, gcm, repo, tim, eater, hemo (regulation of phagocytosis (GO:0050764))
Wee1, dap, Ptp61F, sty, CG6345, Fak, sws, alph (negative regulation of protein serine/threonine kinase activity (GO:0071901))
AdipoR, unc-104, GABA-B-R2, daw, Rab1, Akh, teq (regulation of insulin secretion (GO:0050796))
ru, tsr, Glut1, Hip14, Gbp1, dimm, wls (positive regulation of peptide secretion (GO:0002793))
dnk, PNKP, awd, nmdyn-D6, nmdyn-D7 (nucleotide phosphorylation (GO:0046939))
pain, tim, dsf, lig, fru, per (copulation (GO:0007620))
eIF2D, pelo, mIF3, mRRF2, pix (ribosome disassembly (GO:0032790))
eRF3, eRF1, mRF1, CG6094, pix (translational termination (GO:0006415))
CG2201, CG33116, bbc, CG7149, eas (phosphatidylethanolamine metabolic process (GO:0046337))
drpr, tim, prtp, CaBP1, eater, hemo (positive regulation of phagocytosis (GO:0050766))
Patj, CG13994, gwl, endos, I-3 (negative regulation of phosphoprotein phosphatase activity (GO:0032515))
prd, eve, sob, hry, lilli, ftz, run, odd (periodic partitioning by pair rule gene (GO:0007366))
kkv, knk, mmy, Chs2, exp, reb (cuticle chitin biosynthetic process (GO:0006035))
rtv, kkv, knk, mmy, Chs2, exp, reb (chitin biosynthetic process (GO:0006031))
wal, barr, fkh, raw, mew (ectodermal digestive tract development (GO:0007439))
sp3, gish, wash, RhoGAP68F, AP-1mu (regulation of endocytic recycling (GO:2001135))
tll, gl, so, sog, gt (ring gland development (GO:0035271))
REG, rpr, hid, hbs, HtrA2 (positive regulation of endopeptidase activity (GO:0010950))
gcm2, gcm, srp, ush, heix, wg (negative regulation of hemocyte differentiation (GO:0045611))
RhoGEF4, CG1674, hep, Fhos, Abi, CG43658, Rok (positive regulation of actin filament bundle assembly (GO:0032233))
Mkk4, hep, Tak1, syd, drk, Takl1, slpr (positive regulation of JUN kinase activity (GO:0043507))
mats, wts, sav, hpo, yki, jub (hippo signaling (GO:0035329))
wts, Brca2, spel1, hpo, p53 (intrinsic apoptotic signaling pathway in response to DNA damage by p53 class mediator (GO:0042771))
